Set: urea transmembrane transporter activity
Species: Homo sapiens
Database: Harmonizome dataset GO Molecular Function Annotations 2025
Description: Enables the directed movement of urea cross a membrane into, out of or within a cell, or between cells. Urea is the water soluble compound H2N-CO-NH2. (Gene Ontology, GO_0015204)
Link: http://amigo.geneontology.org/amigo/term/GO:0015204
Set type: molecular function
Association: gene-molecular function associations from curated gene annotations
Measurement: association by literature curation

Genes (8):
- AQP10 (aquaporin 10)
- AQP3 (aquaporin 3 (Gill blood group))
- AQP7 (aquaporin 7)
- AQP8 (aquaporin 8)
- AQP9 (aquaporin 9)
- DAAM2-AS1 (DAAM2 antisense RNA 1)
- SLC14A1 (solute carrier family 14 member 1 (Kidd blood group))
- SLC14A2 (solute carrier family 14 member 2)
